host-mediated suppression of viral transcription
Mus musculus, Gene Ontology annotations

A process in which a host organism interferes with, inhibits or disrupts viral transcription.

Identifier: GO:0043922
Synonyms: negative regulation by host of viral transcription; negative regulation of viral transcription by host
Parent terms: is a host-mediated perturbation of viral transcription; is a host-mediated suppression of viral proces
Aspect: biological process
Evidence codes: IEA electronic annotation; ISO sequence orthology; ISS sequence or structural similarity

Genes annotated directly (7):
- Tfap4 (transcription factor AP4): involved in, ISO
- Inpp5k (inositol polyphosphate 5-phosphatase K): involved in, ISS; IEA; ISO
- Hmga2 (high mobility group AT-hook 2): involved in, ISS; ISO
- Rest (RE1-silencing transcription factor): involved in, ISS; IEA; ISO
- Zfp639 (zinc finger protein 639): involved in, ISS; IEA; ISO
- Ccl3 (C-C motif chemokine ligand 3): involved in, ISS
- Brd4 (bromodomain containing 4): involved in, ISO

Genes annotated directly: involved in, IEA; ISO (5):
- Ccl5 (C-C motif chemokine ligand 5)
- Hdac1 (histone deacetylase 1)
- Jun (Jun proto-oncogene, AP-1 transcription factor subunit)
- Pou2f3 (POU domain, class 2, transcription factor 3)
- Tardbp (TAR DNA binding protein)
